# Etv6 (ets variant 6)

Organism: Mus musculus
Source: ChIP-Atlas target genes
Method: ChIP-seq peaks within 1 kb of the transcription start site, averaged over public experiments; at most 1,000 genes are listed

Genes ranked by mean peak score (1000):
Mrpl44, Tmco1, Scrn3, Cirsr, Ppip5k2, Gin1, Kctd5, Zfp668, Zfp646, Srp19, Psma6, Zpbp, Trp53rkb, Exoc3, Cops7a, Mrpl21, Ighmbp2, Fbxw8, Yipf2, Timm29, Myg1, Rps21, Ube2j2, Dmap1, Klhdc8b,
Ccdc71, Eapp, Rpf1, Ccz1, Nvl, Ndufs3, Mrpl1, Kbtbd4, Exosc4, Gtf3c6, Sdhaf3, Ublcp1, Slc39a13, Fam149b, Ecd, Ube2g2, Naa20, Tnrc6a, Tomm22, Wdr31, Ssr2, Usp30, Kat8, Zfp11, Ppih,
Dus1l, Twnk, Mrpl43, Supt16, Snrnp27, Stpg2, Alyref2, Stx16, Cstf2t, Yae1d1, Ndufaf1, Rpl37, Snrnp200, 1810024B03Rik, 4930453N24Rik, Mettl6, Eaf1, Fam8a1, Eya3, Snrpe, Cox7a2, Med23, Slirp, Nrp, Alkbh1,
Pomp, Rdm1, Rps14, Mrpl20, Trp53rka, Manbal, Dguok, Mrpl53, Alkbh3, Romo1, Nfs1, Psmg3, H1f2, Tmem198b, Eif3l, Dnajc14, Wdr24, Larp4, Eif4e2, Rars1, Dnajc24, Rgl2, Trmt112, Prdx5, Grcc10,
Psmg1, Uspl1, Rrs1, Rps20, Atp13a1, Vps25, Nbn, Rbm34, Klhl20, Bms1, Cd2bp2, Erlec1, Asb3, Sf3a3, Rnf185, Exoc1, Mtmr9, H3c6, Tent2, Cdc16, Slf1, 2210408I21Rik, Tmem101, Dcp1a, Gle1,
Tufm, Poldip3, Rtel1, Clns1a, Klhdc4, Hemk1, Zfp560, Ttc4, Gtpbp4, Thumpd3, Ebna1bp2, Cfap57, Ubr7, Gon7, Gm20604, Drg2, Naca, Cnpy3, H1f3, Snrpc, Tti2, Tex14, H4c11, Vps45, Cdk9,
Nudcd3, Gcn1, Ruvbl2, Gys1, Trip13, Brd9, Mtif2, Bbs10, Rpl29, Pnisr, Nmnat1, Lzic, Aaas, Ddx55, Ap1b1, Yme1l1, Mastl, Nek9, Ndufa12, Tmem41b, Mrpl30, Mitd1, Smu1, Elof1, Immt,
Dnttip2, Mocs3, Dpm1, Cnot10, Cox6a1, Nsa2, Gfm2, H2bc6, H1f4, Shq1, Pigc, 4930558K02Rik, Pex12, Trmt10c, Ppil3, Nif3l1, Ppid, Cox5b, Hjurp, A730008H23Rik, Nifk, Zbtb6, Chchd5, H4c3, Cops9,
Ybey, Mcm3ap, Ercc3, BC003965, Tatdn1, Ndufb9, Minpp1, Appl2, Pdap1, Bud31, Krr1, Pggt1b, Ubac2, Adrm1, Nip7, Kdm5a, Cog8, Lrrc47, C330018D20Rik, Jrk, Poll, Dpcd, Klhdc2, Fbxo22, Rer1,
Morn1, Cox16, BC004004, Stk11ip, H4c14, Itgb1bp1, Cpsf3, Rps7, Tatdn3, Nsl1, Rnaseh2b, H3f3b, Mtf1, Eif2b2, Epn1, Mapk1ip1l, Tbc1d22a, Uba2, Mrpl27, Eme1, Sec23ip, Psmb4, Tmem68, Tgs1, Haus1,
Atp5f1a, Nup107, Kti12, Ngrn, Phf5a, Aco2, Phrf1, Tsg101, Sppl2a, Noc3l, Mrps18a, Zfp865, Tfip11, Asb6, Mettl17, Zbtb26, Rabgap1, Slc35h1, Mterf4, Tssk6, Taco1, Ndufa13, Ppp1r11, Mrpl58, Nr1h2,
Prkab1, Ncbp2, H1f5, Ncbp2as2, Slc39a6, Elp2, Snx29, Psmf1, Fubp3, Pigm, H3c7, H2bc9, Txnl4b, H3c13, H2bc18, Dhx38, Mrps34, Eme2, Nudt5, Cdc123, Supt4a, Pgs1, Zbtb49, Lyar, Mtpn,
Mettl2, Zfp60, Rps19bp1, Zkscan1, Phb2, Emg1, Psmd7, Ndufb7, Mapkap1, Psmc2, Slu7, Lrriq3, Fpgt, Ddx46, Polr3b, Zfp26, Tsc2, Nthl1, Snrpb, Eif3m, Mosmo, Ints12, Gstcd, Rfng, Gps1,
Zfp276, Vps9d1, Senp1, Pfkm, Edc4, Szt2, Med8, Mcrs1, Zbtb45, Gtse1, Actl6a, H4c12, Taf1c, Mrps22, H2bc21, H2ac21, H2ac20, Mrpl3, Cog3, Rpl34-ps1, Rpl34, Ttc33, Trmt6, Mcm8, Ubl5,
Fbxl12, Imp4, Vma22, Mrps21, Tor1b, Sec11a, 4833420G17Rik, Nol6, Zcchc9, Zc3h10, Snrpd1, H4c4, H3c3, Smg8, Dcun1d5, Mon1b, Ddx21, Rsl24d1, Rrp15, Slx1b, Bola2, Rbmx2, Gps2, Dzip3, Cip2a,
Nol8, H4c1, H3c1, Cenpp, Zfp598, Tmem203, Thoc5, Ndor1, H2bc4, H2ac6, Eif1ad, Banf1, Trappc6b, Gga1, Vipas39, Ahsa1, E2f4, Tnpo3, H3c15, H3c14, Rps26, Nme1, Sart1, Aqr, C1qbp,
Rsl1d1, Rpl30, Zfp740, Dbnl, Rad1, Hars2, Hars1, Brix1, Kat5, Pak1ip1, Zdhhc7, Crnkl1, Cfap61, Sfswap, H2ac19, H2ac18, Tmem234, Fibp, Eif3i, Zgpat, Arfrp1, Uggt1, Rnf20, Tma16, Eif4a3,
Pdcd7, Ccnt1, Snu13, Usp8, Ift88, Chchd2, Rmdn1, Pramel12, Wdr36, Timmdc1, Mpzl3, Trub2, Srp54a, Dhx8, Hdhd2, Ssbp1, Champ1, Ost4, Isy1, Antkmt, Zscan25, Ing4, Tmem129, Tacc3, Ociad1,
Med17, Usp19, Urm1, Lrrc51, Cars1, Eif3c, Arl6ip4, Synj2bp, Snrpd2, Qpctl, Pdss1, S2bpcox16, Tprg1l, Tmem161b, Pld3, 2310022A10Rik, Naa35, Vps52, Rps18, Farsa, Arpc5l, Zfp623, Cenph, Aurkaip1, Pcid2,
Cul4a, Pofut2, Sirt6, Ankrd24, Rpe, Pmpca, Entr1, Tmem128, Rhot2, Pgam5, Gabpa, Atp5pf, Utp3, Rps5, Ddx18, Nfkbil1, Atp6v1g2, Rfesd, Smim7, Eif3g, Polr2j, Qng1, Nuf2, Wdr27, 1600012H06Rik,
Gtf2a2, Mars1, Ruvbl1, Tmem223, Dffb, Cep104, Mrps23, Trip4, Uqcrh, Lrrc41, H2bc12, H2ac12, Prpf4b, Dpp9, Ltn1, Kdm4d, Cwc15, Ovca2, Gpn2, Llph, Zfp513, H4c9, Zfp426, Tsnax, Mrpl16,
Exosc3, Eloa, H2bc24, H2bc23, H2ac24, H2ac23, Idh3b, Ppan, Mrps33, Mfap3, Fam114a2, Snrpb2, Nol10, Sec13, Ift70b, Dlst, Prkag1, H2bc8, H2ac8, Rps6, Snip1, Dnali1, Ddx1, Arpc3, H4c17,
Gnpat, Fsaf1, Prpf3, Rpl6, Wdr46, Pfdn6, Chordc1, Arih2, Commd5, Rars2, Orc3, Bag6, Frs2, Ubl7, Ddx56, Tut7, Ncstn, Copa, Chid1, Zfp553, Rrn3, Rpl28, H4c8, Usf1, Prpf18,
Eif2d, Znfx1, Zfp407, B3gat3, Lyrm2, Heatr6, Agpat1, Itpa, Wdr37, H3c10, Anapc15, Mrpl39, Zswim3, Acot8, Dcaf10, Ppp4c, Ttc17, Ubox5, Fastkd5, Impact, Tmem69, Ric8a, Bet1l, Tnfaip1, Ift20,
Ergic3, 6430550D23Rik, Ctla4, Wdr26, Sar1a, Psmb7, H4c18, Vmp1, Ptrh2, Krit1, Ankib1, Tut1, Tefm, Psmd6, Timm23, Rad54l2, Parg, Hgs, H2bc11, H2ac11, Arl16, Trappc10, H3c2, Dnajb6, Zfp579,
Knop1, Iqck, Ndufaf7, Mphosph10, Mcee, Cebpz, Slc35a3, Sco1, Adprm, Rmdn2, Palb2, Dctn5, Hspbp1, Stoml2, Sspn, Lypla2, Lig4, Zc3h13, Spata2, Rnf114, Commd2, Il2ra, Zfp420, Junb, Ttf1,
Csnk2a1, Uqcc1, Sft2d3, Prr3, Gnl1, Top3b, Yrdc, 1110065P20Rik, Taf7, Rexo5, Eri2, Pafah1b2, C87436, Rab11a, Ints1, Zfp433, Gm32687, Faf2, Lonp2, Ctr9, Utp23, Wdr11, Rab5c, Atxn2, Atg16l1,
Trappc14, Lamtor3, Zfp384, H2bc15, H2ac15, H2ax, Fam120b, Aggf1, Sec24c, Pgbd1, H4c6, Zfp408, Rack1, Ccdc9, Ndufb3, Hycc2, Smug1, H3c8, Prrg2, Nosip, Kifc5b, Med6, Zfc3h1, Thap2, Srbd1,
Tmed7, Polr2k, Mapk8ip3, Eif1a, Rpl31, Tomm6, Sf3b4, Atf4, Srp54c, Srp54b, Traip, H4f16, Supt7l, Slc4a1ap, Trim11, Tmed10, Inip, Acsf3, Slx9, Ppm1g, Chmp2a, Sec22b, H3c11, Polr2a, Pex3,
Adat2, 2310057M21Rik, Tiprl, Thg1l, Gpank1, Csnk2b, Gnai3, Ago3, Mettl23, Ap3s2, Spcs1, Snrpd3, Gucd1, Glt8d1, Aar2, Galk2, Cops2, Snapc4, Mrpl28, Ddx24, Eif1b, Rpl11, Zfpl1, Vps16, Pced1a,
Cdca5, Abcf1, Zpr1, Shld1, Hikeshi, Rab24, Prelid1, Nme7, Blzf1, Psmd11, Ppie, Mrps31, Med20, Gm20517, Bysl, Lyset, Moap1, Haus6, Bacc1, Cdk5rap1, Tbp, Rexo4, Rbm28, Topbp1, Timm10,
Ppp1r10, Mrps18b, Tmem222, Rfc3, Zranb2, Nsrp1, Trmt10b, Mkrn2, Stk36, Spink10, Rnf25, Riok1, Fbxo38, Cage1, Rmp24, Cdk13, Ccdc14, Noc2l, Nabp1, H2bc22, H2ac22, Zscan12, Sugct, Riok3, Mplkip,
Bloc1s4, Rps3, Polr3a, Ddost, Ap1ar, Ubb, Cox17, Zfp558, Tmem208, Fbxl9, Pygo2, Tssc4, Eloc, Acp2, Pnkp, Zfp622, Zbtb37, Rfc2, Nsfl1c, Wdr25, Wars1, Gpatch2l, Ubr1, Amz2, Rpl38,
Btf3, Fkbp1a, Dele1, Lrwd1, Alkbh4, Dhx36, Sf3b6, Rps9, Ippk, Vta1, Taf12, Cap1, Tomm70a, Cfap20, Srsf2, Mrps35, Mfsd11, Ncapd2, Mrpl51, Acbd6, Tnks, Rala, Tyw2, Rgp1, Gba2,
Emc4, Tmem230, Snf8, Tmf1, H2ac4, Eif6, Tax1bp1, Srp14, Pik3ca, Ddx5, Cep95, Trip12, Ccar2, Osbpl11, Orc2, Mat2a, Coa4, Pex16, H1f1, Fam91a1, 0610030E20Rik, 5730455P16Rik, Hspa8, Rpl3, Polr2m,
Tbpl1, Rps17, Zfp780b, Mtx2, Bnip2, Sft2d1, Ppil1, Ykt6, Tsr3, Gnptg, U2af2, Ankrd42, H2bc13, H2ac13, Dmwd, Utp11, Tcte3, Dynlt2a2, Dynlt2a3, Ermard, Sdad1, Rpl8, Lsm2, Golga1, Rgs1,
Prpf6, Nt5c3, Gskip, Atg2b, Mtor, Spopl, Smn1, Tor1a, Mbtps2, Yju2, Brf2, Trim41, Nudt15, Supt5, Nol12, Psma5, Map4k1, Gar1, Eif3k, Ift70a1, Ltv1, Rpl10a, 2810021J22Rik, Zfp113, Actb,
Abcc10, Ubc, Chpf2, Mycbp, Ufsp1, Ccdc15, Alg10, Grpel2, Zfp512, Uhmk1, Smim8, 2310011J03Rik, Ramac, Mrps18c, Helq, Syvn1, Smg7, Commd1, Rpl27, Nol7, Endov, Mtg2, Gm27021, Emc8, Cox4i1,
Trmo, Tsr1, Sgsm2, Rmnd5b, Rfxank, Mef2bl, Borcs8, Trappc4, Rps25, Eif3h, Cox10, Ccdc91, Tmem242, Selenoo, Hnrnpf, Rps12, Dad1, Abhd4, Ptcd2, Mrps27, Mrpl33, Uqcrq, Pik3r4, Eif2s1, Atp6v1d,
Otud7b, Mbd1, Rps2, Edc3, Gcc2, Pigf, Cript, Cdkl3, H2bc14, Eef1a1, Slc3a2, Med10, H3c4, Zfp316, Nxt1, Gid8, Dido1, Asmt, Zfp110, Trmt11, Gemin7, Zfp768, Vps51, Mpc2, Dcaf6
